Gene list: rfc1
Organism: Homo sapiens
Source: Harmonizome dataset GeneRIF Biological Term Annotations
Set type: biological term
Association: gene-biological term associations from literature-supported statements describing functions of genes
Measurement: association by literature curation
replication factor C (activator 1) 1, 145kDa. This gene encodes the large subunit of replication factor C, a five subunit DNA polymerase accessory protein, which is a DNA-dependent ATPase required for eukaryotic DNA replication and repair. The large subunit acts as an activator of DNA polymerases, binds to the 3' end of primers, and promotes coordinated synthesis of both strands. It may also have a role in telomere stability. Alternatively spliced transcript variants encoding different isoforms have been noted for this gene. [provided by RefSeq, Mar 2011] (NCBI Entrez Gene Database, 5981)

Genes (16):
- FOLR1 (folate receptor alpha)
- SLC19A1 (solute carrier family 19 member 1)
- TYMS (thymidylate synthetase)
- NNMT (nicotinamide N-methyltransferase)
- FOLH1 (folate hydrolase 1)
- ANPEP (alanyl aminopeptidase, membrane)
- TCN1 (transcobalamin 1)
- MTRR (5-methyltetrahydrofolate-homocysteine methyltransferase reductase)
- TCN2 (transcobalamin 2)
- MTR (5-methyltetrahydrofolate-homocysteine methyltransferase)
- RFC1 (replication factor C subunit 1)
- CIITA (class II major histocompatibility complex transactivator)
- SLC19A2 (solute carrier family 19 member 2)
- CBS (cystathionine beta-synthase)
- MTHFR (methylenetetrahydrofolate reductase)
- SCN1A (sodium voltage-gated channel alpha subunit 1)
